Organism: Mus musculus
Source: Gene Ontology annotations
Aspect: molecular function
Evidence codes: IBA biological aspect of ancestor; IDA direct assay; IEA electronic annotation; IPI physical interaction; ISO sequence orthology; ISS sequence or structural similarity

Genes annotated directly (15):
- Nrxn1 (neurexin I): enables, IDA PMID:19567877
- Lypd1 (Ly6/Plaur domain containing 1): enables, IPI with Chrna4 (has input Chrna4) PMID:19246390; IPI with Chrna7 (has input Chrna7) PMID:19246390; IDA PMID:26276394
- Lynx1 (Ly6/neurotoxin 1): enables, ISS; IBA; ISO
- Psca (prostate stem cell antigen): enables, IBA; IEA; ISO
- Dlg4 (discs large MAGUK scaffold protein 4): enables, ISS; ISO
- Slurp2 (secreted Ly6/Plaur domain containing 2): enables, ISS; IBA; ISO
- Ric3: enables, ISO; IEA
- App (amyloid beta precursor protein): enables, ISO
- Ly6e (lymphocyte antigen 6 family member E): enables, IDA PMID:26276394; IBA
- Rapsn (receptor-associated protein of the synapse): enables, IPI with Chrna9 (has input Chrna9) PMID:18420419; IEA; ISO; IBA
- Ly6g6e (lymphocyte antigen 6 family member G6E): enables, IDA PMID:26276394; IBA
- Ubxn2a (UBX domain protein 2A): enables, IPI with Chrna4 (has input Chrna4) PMID:19474315; IPI with Chrna3 (has input Chrna3) PMID:19474315
- Jak2 (Janus kinase 2): enables, ISO; IEA
- Rer1: enables, IPI with Chrna1 (has input Chrna1) PMID:20956802
- Ly6h (lymphocyte antigen 6 family member H): enables, IDA PMID:26276394; IBA

Genes annotated directly: enables, IBA (8):
- Ly6a (lymphocyte antigen 6 family member A)
- Ly6c1 (lymphocyte antigen 6 family member C1)
- Ly6c2 (lymphocyte antigen 6 family memberC2)
- Ly6f (lymphocyte antigen 6 family member F)
- Ly6g (lymphocyte antigen 6 family member G)
- Ly6g2 (lymphocyte antigen 6 family member G2)
- Ly6g6g (lymphocyte antigen 6 family member G6G)
- Ly6i (lymphocyte antigen 6 family member I)

GO term: acetylcholine receptor binding
Binding to an acetylcholine receptor.
Identifier: GO:0033130
Parent terms: is a signaling receptor binding
